# Nr1h2 (nuclear receptor subfamily 1, group H, member 2)

Organism: Mus musculus
Source: ChIP-Atlas target genes
Method: ChIP-seq peaks within 1 kb of the transcription start site, averaged over public experiments; at most 1,000 genes are listed

Genes ranked by mean peak score (1000):
Srebf1, Fyco1, Fasn, Spen, Ap5s1, Osgin1, Scrib, Gramd1b, Slc15a3, Tecpr2, Cinp, N4bp2l2, 9430015G10Rik, Birc5, Prcc, Nlrp3, Tbc1d5, Lgals3, Cdca4, Tarbp2, Cltc, Kbtbd7, Tob2, Mtf2, Utp14b,
Acsl3, Timm21, Fbxo15, Tmem115, Timm13, Nudt13, Rangap1, Nedd8, Gmpr2, Mrpl34, Ado, Ogt, Ndufa5, Asb15, Uba7, Cfap126, Frrs1, Pafah2, Abca1, Zdhhc14, H2-Q9, H2-Q7, Dync1i2, Ap2s1, Rpp30,
Phf12, Calcoco1, Cst3, Gfus, Tsnaxip1, Ranbp10, Chmp4b, Stat5b, Banp, Eprs1, Clpb, Guf1, Mmachc, Ccdc163, Jdp2, Cdk5, Nlrp1b, Hrh1, Ccnt2, Lrp5, Mrpl3, Smarcal1, Krr1, Capns1, Ddx23,
Trir, Pprc1, Nfkbia, Tmtc3, Cep290, H2-Q8, H2-Q6, Tmcc3, Crcp, Hspa1l, Hspa1a, Zcchc8, Pik3cd, Crebl2, Hsph1, Mrps25, Qtrt2, Ccdc191, Zscan22, Smpd3, Lrpprc, Eeig2, Gspt1, Ifrd2, Iftap,
Gmfb, Tmem129, Tacc3, Apoc1, Gtpbp2, Ist1, Phb1, Naip5, Klk1b16, Gdi2, Dusp22, Zfp933, Nudcd1, Eny2, Slc49a4, Mis18a, Mtrex, Dhx29, Wtap, Hmgb2, Htra2, Rubcn, Zbed4, Gtf2h4, Trp53inp2,
Usp5, M6pr, Dffa, Nutf2, Naip7, Naip6, Naip2, Josd2, Ear3, Ear12, Pan2, Ndufb6, Adnp, Nop14, Grk4, Cdca3, Tmem229b, Rpia, Fcna, Bkgd, Gnb2, Csk, Vapa, Ccdc77, Alkbh7,
Shc1, Cks1b, Anks1, Cisd3, Rexo2, Zcwpw2, Azi2, Dedd, Vrk1, Mcur1, Selenoi, Dnase2a, Eps15, Clptm1l, Ccdc57, Zmat5, Uqcr10, Jund, Zfyve1, Capn15, Ints9, Hmbox1, Wdfy3, Ppdpf, C1qb,
Zfp719, Dyrk2, Sec61a1, Fem1a, Rpl24, Calm3, Fbf1, Calhm6, Rnf145, Pdp2, Ulk2, Trip12, Fbxo36, Ccdc88a, Men1, Aatk, Cep128, Tmem135, Mrps11, Mrpl46, Naxd, Aopep, Uspl1, C130050O18Rik, Pierce2,
Ccpg1, 1110004F10Rik, Phf13, Tmem160, Bod1, Acadvl, Ifrd1, Dgat1, Wbp2, Plekho2, Ppfibp2, Ndufs8, Pten, Thyn1, Acad8, Ctu1, Tpt1, Trpm2, Bub1b, Nprl2, Cyb561d2, Lcorl, Rptor, Wasf1, Cdc40,
Lbp, Tpcn2, Ralbp1, Prmt7, Asgr2, Ttc13, Arv1, Zfp428, St3gal2, Fdps, Luc7l, Usp48, Trak2, St6galnac6, Kmt5c, Churc1, Rasgrp2, Mitf, Idh1, Prkn, Pacrg, Ube2f, Lta4h, Scaf1, Ctdp1,
Mroh2a, Ubqln4, Lamtor2, Ccl9, Zup1, Syt3, Picalm, Bcl2l12, Slc39a1, St3gal4, Ndufaf5, Esf1, Uck1, Psma6, Smim30, Rbm5, Sf3b5, Ctnnb1, Fam185a, Ccdc146, Fam43a, Zfp637, Zfp207, Ifitm6, Lsmem2,
Sft2d2, Atp5mf, Rabac1, Pole3, 4933430I17Rik, Zfyve19, Dnajc17, Tmco4, Plxnd1, Gm38396, Zfp97, Clp1, Dhdh, Cox7a1, Trmt112, Prdx5, Ptgr2, Rcc1l, Naa35, Rhobtb1, Sema6b, D5Ertd579e, Coq10b, Calm1, Hemk1,
Rab29, Zfp1, Pola1, Atxn2l, Bcl3, Dnaja3, Zbtb22, Zfp213, Pa2g4, Cox7c, Srsf7, Tsc1, Fbxo48, Taf6, Cnpy4, Naa38, Cyb5d1, Dtx3l, Homer3, Comt, Pkm, Gpr35, Hsp90ab1, Pabpc1, Ttc12,
Abcb8, Slc25a51, Pdhb, Atp5po, Cd38, Nfam1, Pnkd, Aamp, Wdpcp, Mdh1, Cd14, Pemt, Zfp628, Sec11c, Brms1, Snrnp70, Rpgrip1l, Fto, Yipf5, Ccdc90b, Ric8b, Cd302, Sh3glb1, Ppp6c, Gns,
Atg5, Tcp1, Mrpl18, Kmt2d, Ift88, Haus6, Erdr1x, Arrb2, Unc93b1, Frg2f1, Foxj3, Eml6, Kif20a, Brd8, Dnm1l, Tcirg1, Gadd45a, Usf1, Gm11545, Gabpb2, Btrc, Sac3d1, Ciao2a, Gsk3a, Vipas39,
Ahsa1, Polk, Cert1, Sharpin, Maf1, Ppp1ccb, Ppp1cc, Hspa1b, Myl6b, Ifi207, C1qa, Bank1, Rnaset2b, Borcs7, Neurl3, Aplf, Acp6, Dram2, Cept1, Aph1a, Cox5b, BC035044, Klf10, Cd300a, Ttll9,
Rpp40, Dcaf1, Zranb3, R3hdm1, Pde8a, Fbxo9, Cilk1, Fastkd1, Ap2m1, Zmynd12, Ppcs, Sepsecs, Ncln, Srsf1, Trim47, Tssc4, Daam1, Cpt2, Chid1, Zc3h6, Paqr7, Zfat, Hexim2, Ubqln1, Ppp2r5b,
Stat6, Dgcr8, Rnf139, Rnf111, Pex3, Adat2, Rpl30, Rbm6, Cd300lf, Wnk1, Sqor, Desi2, Crk, Ano6, Ube3c, Slc4a8, Prkrip1, Ppcdc, Chic2, Unk, Tmem140, Gpank1, Csnk2b, Pomt2, Gstz1,
Hpn, Cnot4, Calhm2, Arih2, Zfp335, Rnaset2a, Cox18, Hjurp, Atp5mc3, A730008H23Rik, Ccdc50, C2cd2, Plekha1, Fis1, Adcy7, Hdhd3, Sf3b3, Cog4, Nbr1, Brca1, Ehd1, Sirt3, Psmd13, C1qc, Pcbp1,
Rfc4, Sat1, Il1a, Zfp35, Vcpip1, Abcg1, Ubap1l, Slc33a2, Ptprf, Aoah, Tomm70a, Neil1, Srsf9, Cnih4, N4bp2l1, Zfp94, Dot1l, Pyroxd1, Cfp, Tcf3, Tmem273, Cnot1, Acox3, Lmbr1l, Capn10,
Smad6, Msr1, Vmp1, Dnajb12, Asah1, Elob, Fam13a, Trmt44, Mrpl40, Hira, 2210016L21Rik, Fam117b, Rps5, Stk25, Kif11, Wdr46, Pfdn6, Abhd11, Slc45a4, Hacd4, Mtmr4, Abraxas2, Ifngr2, Gbp7, Tomm40,
Sap30, Rarg, Slc27a4, Sdccag8, Rapgef5, Fzd7, Cep170, Akirin2, Nup93, Pspc1, Ttc41, Hsp90b1, Uchl5, Ro60, Snx17, Eif2b4, Lmnb2, Hexb, Vps28, Zfp493, Ptpn12, Rps26, Tlr4, Ccl6, Pcm1,
Ormdl3, Tmem11, Cic, Gm5165, Tha1, Srrm2, Nrde2, Hrob, Sh2b3, Phip, Shld1, Scamp4, Adat3, Gtf2i, Gatad2b, Wdsub1, Soat2, Mid1ip1, Me2, Rab1a, Slc11a1, Sspn, Rhbdf2, Tmc6, Csf2rb,
Slain2, Casc3, Arf4, Zfp46, Kpna3, Cd53, Ndufa9, Colgalt1, Tnfaip1, Ift20, Irgq, Serp1, Eif2a, Rab30, Notch2, Zfand4, Wdr7, Zfp142, Bcs1l, Dcps, Zfp729a, Thrap3, Ca11, Ncor2, Tmem214,
Pilra, Crip2, Kbtbd3, Cluh, Aasdhppt, Glrx5, Cfh, Btbd19, Tyrobp, Bcl2l13, Zfp148, Trmt2a, Ranbp1, Rbks, Babam2, Wdfy1, Phlpp1, Terf2, Sirt2, Nfkbib, Ptcd3, Polr1a, Kpnb1, Cytip, Rchy1,
Srcap, Rbms2, Rbm15, Setmar, Kmt5b, Mtpap, Slc2a6, Prpf40a, Arl6ip6, Rdh14, AB124611, Mtmr2, Tfeb, Aacs, Irag2, Hbp1, Erlin2, Mib2, Atf6, Calr3, 1700030K09Rik, Zfp24, Hif1an, Hspe1, Hspd1,
Catsperg1, Zfp277, Dock4, Gpd2, Cenpa, Zfp108, Atp5mj, Fblim1, Phf11b, Abhd10, Flot1, Oxnad1, Dph3, Ncoa2, Usp35, Kctd21, Hcls1, Srprb, Gemin6, Calm2, Vopp1, Ube2q1, Itpr1, Chchd1, Rmnd1,
Dcph1, Aars1, Prmt6, Unc119, Txlna, Arhgef12, Fbxl19, Slc43a2, Ap1g1, Gabarap, Zfp738, Fam3c, Fntb, Psmd7, Baz1b, Cyth1, Agmo, Usp40, Mrpl24, Rbl2, Slc16a6, Arsg, Ncoa3, Nme1, Atad2,
Atosa, Prune1, Mindy1, Trabd, Serpini1, Pdcd10, Lsg1, Bcl2a1d, Nbeal2, Fam193a, Sil1, Sbno2, Il18bp, Csnk1g2, Rbm27, Pilrb1, Zfp541, Cant1, Txnl1, Vps51, Rbm25, Gatb, Ptafr, Il10rb, Trappc8,
Ccl12, Slc3a2, Serf2, Zgpat, Kbtbd6, Arfrp1, Rpl18a, Trim30a, Marchf1, Gins1, Akap11, Fermt3, Ccni, 2010109A12Rik, Tufm, Ptpn6, Mettl26, Fbxo46, Pes1, Clec2d, Gpi1, Macroh2a1, Elp5, Ctdnep1, Csrnp2,
Tmem219, Pnpla7, Nt5dc3, Mrpl41, Ndufs7, Med27, Bcl2a1a, Nek11, Aste1, Mrps30, Fcgr1, Crebzf, Per3, Nop9, Dhrs1, Stub1, Mbd6, Mapk6, Rplp2, Mcph1, Macrod1, Tbc1d1, Xrra1, Spcs2, Dhx8,
Dnttip2, Bicd2, Isca1, Urgcp, Cnnm3, Pigu, Hk3, Zw10, Tial1, Kat6a, Crem, Zfp317, Slc9d1, Gosr1, Dcun1d2, Bcl2a1b, Sh3tc1, Hibch, Tle4, Trmt61a, Ublcp1, Ttc33, Eif4g1, Mrpl53, Cbx1,
Tmem161b, Zmym6, Psmd3, Fam168a, Kif13b, Otud4, Tor3a, Kifc1, Wdfy2, Tnni2, Smim13, Mt1, Qdpr, Tmem43, Rngtt, Chchd4, Yif1b, Slc44a2, Clec4a3, Katnal1, Arpc2, Ccp110, Alkbh8, AW549877, Skil,
Clec12a, Usp2, Nr2c2, Vps29, Rad9b, Gls, Cers6, Nfe2l2, Zmynd8, Wdr12, Carf, C3ar1, Edem2, Slfn5, Akt1, Tpd52, Fbrs, Pdss1, Gpkow, Zfp819, 1700003F12Rik, Eogt, Isy1, Irf5, Cyrib,
Ncbp3, Sema6d, Hikeshi, Kif2c, Xtbd1, Slc25a32, Dcaf13, Cdk19, Dynlt4, Polr2a, Ifit1bl1, Slc29a2, Naa30, Wdr36, Serac1, Gtf2h5, Acer3, Proser1, Nhlrc3, Ctsc, Lilrb4a, Sphk2, Cfap20, Ccl24, Tomt,
Mrpl45, Armc8, Poc1a, Invs, Dynlt2a2, Dynlt2a3, Erp44, Ehd4, Ccl3, Ndufb7, Bub3, Kctd6, Zfp111, Cdkn2aip, Gpd1l, Esrra, Pibf1, Nfkb2, Dis3, Zfp383, Hint3, Naglu, Rabgef1, Rab3il1, Kdm5b,
Taf11, Dnajc19, Ddx5, Cep95, Spag9, Xpot, Zfp189, Mrpl50, Nolc1, Khdrbs1, Zfp953, Accs, Zfp273, Dhx58, Tcte3, Rel, Brd3, U2surp, Ift70a1, Dennd2d, Crppa, Zswim9, Lig1, Tfap4, Dclre1b,
Ap4b1, Mob4, Pkn1, Napa, Pabpc4, Kcnk6, Rad50, Togaram1, Klhl28, Cyp4f18, Mefv, Ermardl1, Tmed5, Sh3bp2, Ccdc18, Golga5, Prpf4, Cdc26, Slc25a42, Smarcd2, Cep97, Mrps18a, Zc3h10, Tlx1, Mx2,
Kptn, Atox1, Ppp4r3b, Ndc1, Clec4a1, Inpp5b, Atrnl1, Tpr, Seh1l, Odr4, Nfx1, Slc26a11, Sgsh, Cep120, Cdk14, Pnp, Armh3, Arhgap9, Ino80, Lilrb4b, Letm1, Rbm18, Mrrf, Klf3, Mmut,
Cenpq, Sympk, Foxa3, Timm44, Znrf3, Orc4, Mbd5, Cpeb3, Ndufab1, Dhrs11, Serbp1, Kpna2, Txnl4b, Dhx38, Kmt2b, Med23, Phf11a, Pde6d, Cops7b, Casp8, Naip1, Tmem26, Gclm, Birc2, Ptgis
